Bone Neoplasms
Homo sapiens, Comparative Toxicogenomics Database

Identifier: MESH:D001859

Marker or mechanism genes (7):
- MMP9 (matrix metallopeptidase 9): PMID 16475674
- PTGS2 (prostaglandin-endoperoxide synthase 2): PMID 16489006
- BAP1 (BRCA1 associated deubiquitinase 1): PMID 25231345
- MMP2 (matrix metallopeptidase 2): PMID 16475674
- PLAU (plasminogen activator, urokinase): PMID 16475674
- PLOD2 (procollagen-lysine,2-oxoglutarate 5-dioxygenase 2): PMID 15865105
- NCOA3 (nuclear receptor coactivator 3): PMID 24134957

Therapeutic target genes (1):
- TGFBR2 (transforming growth factor beta receptor 2): PMID 16489006
